Gene list: platelet dense tubular network
Species: Homo sapiens
Database: Harmonizome dataset GO Cellular Component Annotations 2025
Description: A network of membrane-bounded compartments found in blood platelets, where they regulate platelet activation by sequestering or releasing calcium. The dense tubular network exists as thin elongated membranes in resting platelets, and undergoes a major ultrastructural change, to a rounded vesicular form, upon addition of thrombin. (Gene Ontology, GO_0031094)
Link: http://amigo.geneontology.org/amigo/term/GO:0031094
Set type: cellular component
Association: gene-cellular component associations from curated gene annotations
Measurement: association by literature curation

Genes (11):
- F2R (coagulation factor II thrombin receptor)
- ATP2A1 (ATPase sarcoplasmic/endoplasmic reticulum Ca2+ transporting 1)
- ITPR1 (inositol 1,4,5-trisphosphate receptor type 1)
- IRAG1 (inositol 1,4,5-triphosphate receptor associated 1)
- SERPINA5 (serpin family A member 5)
- ATP2A3 (ATPase sarcoplasmic/endoplasmic reticulum Ca2+ transporting 3)
- DMTN (dematin actin binding protein)
- ATP2A2 (ATPase sarcoplasmic/endoplasmic reticulum Ca2+ transporting 2)
- ITPR3 (inositol 1,4,5-trisphosphate receptor type 3)
- EHD1 (EH domain containing 1)
- ITPR2 (inositol 1,4,5-trisphosphate receptor type 2)
